C10orf53 (Homo sapiens): relations recorded in curated interaction databases

C10orf53 interacts with AMY1A (BioGRID) [PMID 33961781]; AMY1B (BioGRID) [PMID 33961781]; AMY1C (BioGRID) [PMID 33961781]; CA6 (BioGRID) [PMID 33961781]; CST1 (BioGRID) [PMID 33961781]; CST4 (BioGRID) [PMID 33961781]; DSCC1 (BioGRID) [PMID 33961781]; MNAT1 (BioGRID) [PMID 33961781]; PIGR (BioGRID) [PMID 33961781]; PPIA (BioGRID) [PMID 33961781]; SPECC1L (BioGRID) [PMID 33961781]; SPTB (BioGRID) [PMID 33961781]; UXT (BioGRID) [PMID 33961781]; ZG16B (BioGRID) [PMID 33961781].